R7stL
Caenorhabditis elegans, WormBase anatomy annotations

Post-embryonic cell of pedigree TL.apappapp, male sensory rays, structural cell.

Identifier: WBbt:0003998
Synonyms: TL.apappapp
Parent terms: is a post-embryonic cell; is a ray structural cell; part of ray 7 left

Genes expressed here (10):
- ceh-13 (Homeobox protein ceh-13): WBPaper00005911
- chn-1 (E3 ubiquitin-protein ligase CHIP): uncertain, WBPaper00006537
- eff-1 (Protein kinase domain-containing protein): uncertain, WBPaper00005122
- hsp-43 (SHSP domain-containing protein): uncertain, WBPaper00004387
- mab-7 (Protein male abnormal 7): WBPaper00031131
- plx-2 (Plexin-2): WBPaper00006490
- ram-5 (ZP domain-containing protein): WBPaper00004197
- rcan-1 (Calcipressin-like protein): uncertain, WBPaper00005829
- sin-3 (Paired amphipathic helix protein sin-3): WBPaper00029394
- unc-130 (Forkhead box protein unc-130): WBPaper00004380

Genes expressed here: uncertain, WBPaper00013489 (13):
- AH6.3 (uncharacterized protein)
- aptf-4 (Transcription factor aptf-4)
- ceh-48 (One cut domain family member)
- ces-2 (Transcription factor ces-2)
- cwp-1 (uncharacterized protein)
- cwp-2 (uncharacterized protein)
- cwp-3 (Coexpressed With Polycystins)
- cwp-4 (Coexpressed With Polycystins)
- egl-46 (Transcription factor egl-46)
- hlh-10 (Helix-loop-helix protein 10)
- srw-140 (G-protein coupled receptors family 1 profile domain-containing protein)
- tbb-4 (Tubulin beta-4 chain)
- twk-9 (Potassium channel domain-containing protein;TWiK family of potassium channels protein 9)
